Organism: Homo sapiens
Source: ChEA3 tissue library, breast
Content: genes co-expressed with the factor in samples of this tissue

Co-expressed genes (300):
SLC60A2 IZUMO2 RYR3 AC019109.1 HMGB1P39 AP000721.4 ZNF660 AC005154.7 EIF4E1B NEXMIF LRRC37A5P RP3-422G23.4 BST1 RP11-687F6.4 DUX4L32 TLL2 RP11-191H23.1 USP17L8 HIGD1AP17 USP17L15 RP11-321E2.2 PNPLA1 PSORS1C1 LRRC74A RP11-567B20.1
OR10AA1P FAM90A22 SAPCD2P3 NKX2-4 IGHEP1 POLR3GP2 RP11-46P12.1 KRT18P38 OR2AQ1P SPEM1 UGT3A1 LL22NC03-84E4.11 RP11-72M10.4 IFNWP4 SPEM2 AC018735.1 CTD-2037K23.1 XRCC6P5 RP11-23B5.2 RP11-46D6.4 STRADBP1 RP11-56P9.6 SCIMP RP11-81B10.2 RP11-61K20.1
GLB1L RP11-46D6.5 RP11-537H15.4 CTBP2P4 AK6P1 RP11-344A7.1 RP11-446H18.1 RP11-811I15.1 RP11-301G19.2 AC017081.2 RP11-586E1.1 PSORS1C2 RP11-211A18.1 RP11-384D10.1 TUBB1P1 FRMPD2B POU4F3 GSTA11P RPL7P22 OR5BJ1P CLEC4GP1 FRMPD3 FAM90A4P OR13K1P USP17L11
SLC35F4 RP11-393N4.1 SPZ1 HMGB3P2 MST1L AADACL3 TRIL TP53TG5 MTCP1 TUBB8P11 OR7E111P POLR3K SUN3 CTC-360J11.7 TNFRSF9 RP11-597D13.7 RP11-272G22.3 RP11-485B17.10 CTD-2126E3.5 RFTN2 SYT15 VNN3P TMEM238L ZNF843 RPL7P12
CTD-2530H12.5 ZBTB8B SMCO4 SLC17A4 CH17-60O17.11 IGHVII-44-2D SLC1A7 RPS12P21 PFN1P12 ERG MADCAM1 OR4C48P ZNF543 TAF3 USP17L9P OR7E155P HCAR2 RP1-95L4.3 PRR23C TMEM72 LCE1A THSD7B NICN1 ARHGAP42P4 PRPF38AP1
CPQ FRMPD2 BRCC3P1 RP11-622O11.5 RPL21P104 HSPA12A COQ6 GJB6 IGKV1OR1-1 FAM90A24 USP17L17 CH17-13I23.2 EFHC1 CEACAM20 OTUD4P1 KB-1027C11.4 RP11-432M8.5 ARHGAP42P5 RUNX3 MROH8 PASK RP11-1281K21.3 FAM90A2P USP17L7 RPS6P20
CRIPTO LDB1 AKAP5 RP11-432M8.12 CPNE6 RP11-505K9.4 ZNF620 ZNF567 STX1A TUBB3P1 USP17L6P MPPE1P1 NF1P8 ZNF583 RP11-59E19.3 RP1-34L19.1 OXCT2 ZNF726 CTD-2006C1.13 HOATZ NF1P6 SLC13A3 LILRA5 NKAIN3 AS3MT
FTLP6 ZNF473 USP17L16P LINC01347 RP11-166N6.3 FAM90A10 EBPL PRELID3A MAK KYNUP2 CFAP68 MST1P2 AGMO USP17L14P AC073465.1 MSS51 PSMB3P2 RP11-359B20.1 RP11-250H24.6 NDST2 BRDT ZNF492 PAPOLG CHST5 RP11-67P15.1
MYL10 SLC51B ABC7-42404400C24.1 RASGRP4 AIRE RP1-40G4P.1 WFDC3 MTND2P12 ETF1P2 RP11-134E15.1 ANXA13 RLN3 SEC23IP PPIL3 USP17L10 RP3-336K20__B.2 RPL3P11 AC025335.1 XRN1 PFN1P4 ASB18 ZNF724 DUSP28 RP3-389A20.2 ARPIN
KARS1P2 CRAT AC009487.6 DUX4L46 RP11-362I1.2 RP11-29O6.2 C5orf47 RP11-62H7.2 ABCB5 RP11-640M9.4 TUBB8P6 CFAP97D1 AC010886.2 ZNF776 MRLN SYT6 CFL1P1 ARMH3 L1TD1 ZNF85 FAM90A12 TUBB8P10 LHX9 ZNF566 USP17L2
ZFP37 AC004893.10 RP11-432M8.9 POMGNT1 ZNF596 REST OR6K1P CCNB3P1 GOLGA8VP FAM161A FAM221A OR7D2 ZNF442 SLC24A4 PFN1P3 AC012078.2 RP11-501C14.9 MAGOH2P MLECP1 RP11-266L9.1 OR7E108P ASPA NPAS3 SCAI USP45
RP11-208P4.1 AC110926.4 TRMT9B UBE2L5 ZNF253 IDO2 SLC26A8 DENND2A FAM90A26 ZNF835 ZNF708 FAM90A9 MAGI2 OR10AK1P IGKV1OR2-118 MAP1LC3C TMEM239 PNOC DHODH DIP2C-AS1 TPM3P7 CHRNA3 BUD23 NBPF2P RP1-273G13.1

Transcription factor: ZNF737 (zinc finger protein 737)
